# negative regulation of cardiac muscle cell apoptotic process

Organism: Bos taurus
Source: Gene Ontology annotations
Aspect: biological process
Evidence codes: IEA electronic annotation; ISS sequence or structural similarity

Any process that decreases the rate or extent of cardiac cell apoptotic process, a form of programmed cell death induced by external or internal signals that trigger the activity of proteolytic caspases whose actions dismantle a cardiac muscle cell and result in its death.

Genes annotated directly (1):
- ADRB2 (adrenoceptor beta 2): involved in, ISS; IEA

Genes annotated directly: involved in, IEA (4):
- GATA4 (GATA binding protein 4)
- PDPK1 (3-phosphoinositide dependent protein kinase 1)
- HAND2 (heart and neural crest derivatives expressed 2)
- NOL3 (nucleolar protein 3)

Identifier: GO:0010667
Synonyms: down regulation of cardiac muscle cell apoptosis; down-regulation of cardiac muscle cell apoptosis; downregulation of cardiac muscle cell apoptosis
Parent terms: is a negative regulation of striated muscle cell apoptotic process; is a regulation of cardiac muscle cell apoptotic process
Regulates: negatively regulates cardiac muscle cell apoptotic process
